GO term: phosphotransferase activity, for other substituted phosphate groups
Species: Schizosaccharomyces pombe
Database: Gene Ontology annotations
Description: Catalysis of the transfer of a substituted phosphate group, other than diphosphate or nucleotidyl residues, from one compound (donor) to a another (acceptor).
Identifier: GO:0016780
Parent terms: is a transferase activity, transferring phosphorus-containing groups
Child terms with annotated genes: UDP-N-acetylglucosamine-dolichyl-phosphate N-acetylglucosaminephosphotransferase activity (1); holo-[acyl-carrier-protein] synthase activity (3); CDP-alcohol phosphatidyltransferase activity (4); phosphatidyltransferase activity (1); mannose-ethanolamine phosphotransferase activity (3)
Aspect: molecular function
Evidence codes: IEA electronic annotation

Genes annotated directly: enables, IEA (5):
- crd1 (cardiolipin synthase/ hydrolase fusion protein Crd1;mitochondrial hydrolase, N-terminal portion of Crd1 fusion protein)
- ept1 (CDP-alcohol phosphatidyltransferase class-I family protein)
- gpt2 (UDP-N-acetylglucosamine--dolichyl-phosphate N-acetylglucosaminephosphotransferase)
- pis1 (CDP-diacylglycerol--inositol 3-phosphatidyltransferase)
- pps1 (CDP-diacylglycerol-serine O-phosphatidyltransferase Pps1)

Further genes annotated to more specific terms (7):
- pgs1 (CDP-diacylglycerol--glycerol-3-phosphate 3-phosphatidyltransferase)
- gpi13 (pig-O family ethanolamine phosphate transferase)
- its8 (pig-N family GPI synthesis protein)
- gpi7 (GPI anchor biosynthesis protein Gpi7)
- fas2 (fatty acid synthase alpha subunit Fas2)
- ppt2 (holo-)
- lys7 (alpha-aminoadipate reductase phosphopantetheinyl transferase Lys7)
